# NFE2L2 regulating tumorigenic genes

Organism: Homo sapiens
Source: Harmonizome dataset Reactome Pathways 2024
Set type: pathway
Association: protein-pathway associations from curated pathways
Measurement: association by literature curation

Genes (11):
EP300, NFE2L2, BCL2L1, SP1, PDGFA, CREBBP, MAFK, EGF, AREG, BCL2, NOTCH1

Link: https://reactome.org/PathwayBrowser/#/R-HSA-9818030
